ZNF708 (zinc finger protein 708)
Homo sapiens, ChEA3 tissue library, brain

Content: genes co-expressed with the factor in samples of this tissue

Co-expressed genes (300):
HTN1, BAZ2B, TMEM212, CHD9, CFAP69, LDHAL6CP, ACSM2A, ZNF638, TIGD1, CYSLTR1, RPAP2, ASTN2, GADL1, SPATA6L, HELB, EIF4E, DAAM1, WDPCP, SULT1B1, RP11-153M7.3, FRK, UGGT2, ASB3, ATP10B, RDH16,
ARHGAP15, PHC3, TNRC6B, TMEM182, MIPOL1, AKR1B15, ZC3H11D, ZNF471, FAM241A, TPH2, TCAF2, MYLK3, DELEC1, ANKRD36BP2, FRYL, MCTP2, BLOC1S6, KCNE4, ORC4, FNIP1, TRAPPC3L, RP11-124L9.2, MORC4, SLFN12L, ADH4,
CLN5, FSIP2, XAF1, REXO1L1P, FAM171B, KPNA5, ANKRD10, RP11-749H20.3, TMEM45A, ZNF286A, PARP15, ASPA, TBC1D8B, ABCC9, PTEN, AC008072.1, ZNF292, RASEF, ZNF644, EYS, ZNF37A, ERVW-1, TECRL, CEP350, SFT2D2,
TMEM33, CCDC88A, LCLAT1, AL023806.1, INTU, PPIP5K2, ANKRD36, C9orf72, NXNL2, BMS1P1, ATP9B, HTN3, ANKRD36C, KYNU, MRPL42, POTEC, KLHL24, PPP1R12A, ZFYVE16, KLRD1, ABCA9, TAOK1, PCMTD1, CFLAR, FAM228B,
B4GALNT2, ACOT11, TBL1XR1, SHISA9, TEX35, DPYSL2, PUS7L, SEPTIN7, ANKRD20A19P, C4BPB, VPS13C, DST, PCM1, AP002962.1, CCDC122, RP1-76C18.1, CFAP54, NEDD4, IGFL4, FBXL20, SAR1B, PPP1CB, TFPI, GLB1L3, VPS13B,
ADAMTSL3, FCRL5, PKD1L2, IL1RAPL1, GPATCH2L, C6orf62, ZNF451, LINC02898, PPP1R9A, EPPIN, CCDC125, ADAM32, RP11-453N18.1, CAPS2, RP11-526A4.1, POU5F2, TRPM7, ZNF680, RGPD5, BAG4, LRIG2, FTO, REV3L, UBR2, CPLANE1,
ZNF562, USP33, ARID1B, NIBAN3, OPHN1, ZBTB20, FBXO15, PPP6R3, SKIL, ZNF736, PATE4, ZSCAN30, CSNK1A1, ZNF587, N4BP2L2, TMEM41B, RO60, CTD-2554C21.2, DYNAP, INO80D, DNAJB7, DMD, ABCA6, MAP1B, EFCAB6,
SNTG1, ZNF670-ZNF695, C8orf34, ZNF518B, ODF2L, NBEA, NOPCHAP1, CHRM5, ZNF284, PHIP, PCDHA4, GALR1, MPV17L, NF1, PTPN4, PCDH9, ZDHHC15, SMG1, RIF1, CENPC, RP11-568K15.1, PTBP2, CSPG4P12, CYB5R4, FMO5,
AGO3, ATM, CCDC171, STRN3, TP53BP1, ZNF518A, TLK1, RFTN2, IGDCC4, TMEM236, SLC22A25, SHPRH, FAT3, DMTF1, HAPSTR1, ADGRE2, KCNV1, ZNF662, NUDT3, CYP3A5, CDC42BPA, SHC4, AASS, SLC35F5, DZIP3,
SULT1C5P, SOX4, DCLRE1C, JMJD1C, ZNF891, TTN, PCMTD2, ZNF780A, APOL4, CCDC30, MBD5, POGZ, SLC35F1, IKZF3, ARID2, BIRC6, PDE6A, SBNO1, DNAH7, PGAP1, HTRA4, MED12L, MCOLN3, MATR3, LYST,
TCF4, USP34, IZUMO1, ALPK1, ZNF91, MPHOSPH9, SOD2, WHAMMP3, TOGARAM2, SERPINA10, SOX6, TOR1AIP2, MACF1, KMT2E, CTCFL, CCDC66, PIK3C3, XRN1, SLC30A2, RP11-307A17.2, RP11-455G16.1, CACNB2, RALGAPA1, HELZ, ZBTB37,
ANKIB1, IFT80, ZNF737, PDS5B, SLC14A2, AMD1P4, DOCK8, GK5, PRDM7, NAV3, HBP1, ZNF417, DCHS2, BMP2K, ITGB8, MARCHF6, ARID4A, OPRM1, BCLAF3, KMT2C, RABGAP1L, CHP2, INTS6, OLA1P3, MYORG
